RBM25 (RNA binding motif protein 25) (part 1 of 6)
Homo sapiens, GTRD 20.06

Method: at least one ChIP-seq meta-cluster of the factor in the promoter, -1000 to +100 bp from the transcription start site

Bound genes (17308):
A1BG, A2M, AAAS, AACS, AACSP1, AADACP1, AADAT, AAGAB, AAK1, AAMDC, AAMP, AANAT, AAR2, AARS1, AARS2, AARSD1, AASDHPPT, AASS, AATBC, AATF, ABALON, ABAT, ABCA11P, ABCA15P, ABCA17P,
ABCA2, ABCA3, ABCA4, ABCA5, ABCA7, ABCA8, ABCA9-AS1, ABCB1, ABCB10, ABCB4, ABCB6, ABCB7, ABCB8, ABCB9, ABCC1, ABCC10, ABCC11, ABCC12, ABCC2, ABCC3, ABCC4, ABCC5, ABCC8, ABCD1, ABCD2,
ABCD3, ABCD4, ABCE1, ABCF2, ABCF3, ABCG4, ABHD1, ABHD10, ABHD11, ABHD12, ABHD13, ABHD14A, ABHD14A-ACY1, ABHD14B, ABHD15, ABHD16A, ABHD17A, ABHD17B, ABHD17C, ABHD18, ABHD2, ABHD3, ABHD5, ABHD6, ABHD8,
ABI1, ABI2, ABI3, ABI3BP, ABITRAM, ABL2, ABLIM1, ABLIM2, ABLIM3, ABO, ABR, ABRAXAS1, ABRAXAS2, ABT1, ABTB1, ABTB2, AC000035.1, AC002310.2, AC002310.4, AC002375.1, AC002456.1, AC002470.1, AC002480.4, AC002550.1, AC002551.1,
AC003043.1, AC003070.1, AC003101.2, AC003102.1, AC004054.1, AC004069.1, AC004156.1, AC004233.1, AC004233.2, AC004233.3, AC004466.2, AC004466.3, AC004477.2, AC004477.3, AC004542.1, AC004542.2, AC004551.1, AC004584.1, AC004597.1, AC004771.3, AC004771.4, AC004803.1, AC004825.2, AC004832.4, AC004839.2,
AC004895.1, AC004908.2, AC004917.1, AC005197.1, AC005224.1, AC005229.4, AC005256.1, AC005288.1, AC005307.1, AC005329.3, AC005332.1, AC005332.4, AC005342.1, AC005379.1, AC005383.1, AC005479.2, AC005523.1, AC005537.1, AC005546.1, AC005606.2, AC005614.1, AC005618.1, AC005695.3, AC005696.1, AC005696.2,
AC005736.2, AC005746.1, AC005746.3, AC005753.1, AC005759.1, AC005779.2, AC005785.1, AC005786.2, AC005789.1, AC005828.4, AC005837.4, AC005840.2, AC005871.1, AC005899.5, AC005899.7, AC005920.1, AC005920.3, AC005944.1, AC005972.1, AC005972.3, AC006076.1, AC006116.6, AC006157.1, AC006159.1, AC006372.2,
AC006441.1, AC006449.1, AC006449.2, AC006449.6, AC006483.2, AC006504.7, AC006511.4, AC006974.1, AC007001.1, AC007029.1, AC007216.2, AC007223.1, AC007250.1, AC007272.1, AC007308.1, AC007375.3, AC007384.1, AC007448.3, AC007493.2, AC007601.2, AC007603.1, AC007656.2, AC007663.3, AC007686.3, AC007834.1,
AC007923.1, AC007923.4, AC007950.2, AC008115.1, AC008121.2, AC008147.1, AC008264.2, AC008269.2, AC008406.3, AC008438.2, AC008443.3, AC008443.4, AC008543.4, AC008572.1, AC008608.2, AC008622.2, AC008641.1, AC008655.1, AC008655.2, AC008667.3, AC008667.4, AC008669.1, AC008676.1, AC008686.1, AC008687.2,
AC008734.2, AC008735.2, AC008738.1, AC008738.2, AC008738.3, AC008742.1, AC008750.4, AC008750.5, AC008763.1, AC008764.6, AC008875.1, AC008897.2, AC008957.3, AC009041.1, AC009053.2, AC009061.1, AC009097.4, AC009102.1, AC009107.1, AC009126.1, AC009127.1, AC009133.2, AC009133.4, AC009134.1, AC009137.1,
AC009163.6, AC009163.7, AC009309.1, AC009403.2, AC009407.1, AC009478.1, AC009495.3, AC009498.1, AC009560.1, AC009570.1, AC009720.1, AC009804.2, AC009812.1, AC009950.1, AC009961.1, AC010198.1, AC010245.2, AC010271.2, AC010319.3, AC010319.5, AC010327.5, AC010333.3, AC010335.1, AC010336.1, AC010336.2,
AC010336.3, AC010424.2, AC010463.2, AC010463.3, AC010486.1, AC010487.3, AC010503.1, AC010503.2, AC010504.1, AC010519.1, AC010531.5, AC010547.2, AC010551.2, AC010654.1, AC010719.1, AC010735.2, AC010761.2, AC010761.5, AC010834.1, AC010857.1, AC010883.1, AC010907.2, AC010913.1, AC010969.1, AC010980.1,
AC010997.3, AC010997.5, AC011374.1, AC011379.1, AC011445.2, AC011450.1, AC011466.1, AC011468.5, AC011471.2, AC011472.3, AC011473.2, AC011473.3, AC011481.1, AC011498.1, AC011500.3, AC011509.1, AC011511.3, AC011586.1, AC011595.1, AC011815.1, AC011816.2, AC011840.2, AC012178.1, AC012181.1, AC012181.2,
AC012291.2, AC012306.2, AC012313.7, AC012317.1, AC012321.1, AC012366.1, AC012368.1, AC012456.2, AC012485.2, AC012506.2, AC012507.3, AC012508.2, AC012560.1, AC012564.1, AC012615.1, AC012645.4, AC012676.3, AC013394.1, AC013403.2, AC013546.1, AC013564.1, AC013565.3, AC013726.1, AC013762.1, AC015574.1,
AC015795.1, AC015802.4, AC015813.1, AC015813.4, AC015849.2, AC015912.3, AC015936.2, AC016027.1, AC016257.1, AC016405.1, AC016405.2, AC016586.1, AC016598.1, AC016737.1, AC016773.1, AC016831.1, AC016876.3, AC016907.2, AC017083.1, AC017100.1, AC017104.1, AC017104.3, AC018521.2, AC018521.7, AC018552.2,
AC018552.3, AC018638.7, AC018653.1, AC018653.3, AC018680.1, AC018695.6, AC018731.1, AC018755.1, AC018761.2, AC018766.1, AC019080.5, AC019118.2, AC020658.2, AC020658.3, AC020743.3, AC020765.2, AC020891.2, AC020908.2, AC020922.4, AC020931.1, AC020978.3, AC020978.4, AC021016.3, AC021180.1, AC021351.1,
AC021549.1, AC021594.1, AC021683.1, AC021785.1, AC021818.1, AC022001.2, AC022007.1, AC022098.4, AC022144.1, AC022146.2, AC022154.1, AC022188.1, AC022196.1, AC022364.1, AC022498.1, AC022509.3, AC022509.4, AC022511.1, AC022613.2, AC022784.2, AC022784.3, AC022784.6, AC022916.1, AC022916.4, AC023034.1,
AC023034.2, AC023043.4, AC023302.1, AC023509.3, AC023790.2, AC023794.5, AC023794.6, AC024084.1, AC024257.1, AC024267.6, AC024575.1, AC024610.2, AC024651.2, AC025048.1, AC025244.2, AC025283.2, AC025287.2, AC025437.4, AC025437.5, AC025766.1, AC026191.1, AC026202.2, AC026202.3, AC026358.1, AC026458.2,
AC026469.1, AC026470.2, AC026470.3, AC026471.1, AC026471.4, AC026474.1, AC026688.2, AC026691.1, AC026726.1, AC026785.3, AC027031.2, AC027088.2, AC027277.2, AC027290.1, AC027307.1, AC027449.1, AC027601.3, AC027644.3, AC027682.2, AC027682.3, AC027682.6, AC027688.1, AC027763.2, AC027796.5, AC027801.1,
AC027808.2, AC034102.3, AC034102.6, AC034206.1, AC036222.1, AC037486.1, AC040914.1, AC044849.1, AC048341.2, AC051619.8, AC051649.1, AC053503.5, AC055716.3, AC055717.2, AC064807.3, AC064836.3, AC067750.1, AC067930.1, AC068389.2, AC068413.1, AC068418.1, AC068473.5, AC068580.1, AC068724.1, AC068790.9,
AC068831.6, AC068888.2, AC068898.1, AC069148.1, AC069185.1, AC069213.1, AC069503.1, AC073046.1, AC073050.1, AC073263.2, AC073283.2, AC073288.2, AC073314.1, AC073326.1, AC073389.1, AC073508.3, AC073655.1, AC073842.1, AC073842.2, AC073864.1, AC073896.3, AC073912.1, AC073912.2, AC073957.1, AC073964.1,
AC074032.1, AC074050.2, AC074212.1, AC074286.1, AC074327.1, AC074389.3, AC076968.1, AC078846.1, AC078852.2, AC078909.1, AC078929.1, AC079171.1, AC079305.1, AC079305.3, AC079384.1, AC079414.3, AC079447.1, AC079834.2, AC079907.1, AC079921.2, AC079949.1, AC079949.2, AC080013.4, AC080013.5, AC080075.1,
AC083806.3, AC083843.2, AC083880.1, AC083900.1, AC084018.1, AC084018.2, AC084125.1, AC084398.2, AC084809.1, AC084864.1, AC084871.1, AC084876.1, AC087190.2, AC087239.1, AC087257.1, AC087289.1, AC087289.2, AC087388.1, AC087392.5, AC087623.2, AC087752.3, AC089984.1, AC090115.1, AC090181.2, AC090286.1,
AC090360.1, AC090527.3, AC090559.2, AC090607.5, AC090651.1, AC090680.1, AC090772.1, AC090826.2, AC090970.2, AC091045.1, AC091062.1, AC091133.1, AC091133.3, AC091151.1, AC091153.4, AC091173.1, AC091212.1, AC091271.1, AC091614.1, AC091965.1, AC091979.2, AC092059.1, AC092068.1, AC092069.1, AC092120.1,
AC092143.2, AC092171.2, AC092171.4, AC092279.1, AC092431.1, AC092468.1, AC092687.3, AC092720.1, AC092747.4, AC092807.3, AC092944.1, AC093152.1, AC093159.1, AC093248.1, AC093249.2, AC093281.1, AC093424.1, AC093503.1, AC093512.1, AC093523.1, AC093620.1, AC093702.1, AC093732.1, AC093734.1, AC093752.2,
AC093904.1, AC096639.1, AC096721.1, AC096920.1, AC097358.2, AC097381.3, AC097532.2, AC097639.1, AC097641.2, AC098614.1, AC098850.2, AC098934.4, AC099329.1, AC099343.2, AC099344.2, AC099508.1, AC099518.6, AC099524.1, AC099681.2, AC099786.3, AC100774.1, AC100778.1, AC100778.3, AC100791.1, AC100791.2,
AC100793.2, AC100793.4, AC100835.1, AC103564.1, AC103591.3, AC103703.1, AC103724.3, AC103740.2, AC103925.1, AC104123.1, AC104187.1, AC104237.1, AC104411.1, AC104521.1, AC104532.2, AC104534.1, AC104564.4, AC104662.2, AC104785.1, AC104985.2, AC105105.4, AC105137.2, AC105219.3, AC105429.1, AC105935.2,
AC106028.2, AC106739.1, AC106791.2, AC106799.1, AC106820.3, AC106873.1, AC106874.1, AC107375.1, AC107884.2, AC108488.1, AC108488.2, AC108673.3, AC108751.4, AC108865.1, AC108868.2, AC109322.1, AC109449.1, AC109462.1, AC109495.1, AC109597.2, AC110285.5, AC110285.6, AC110769.1, AC110769.2, AC111149.2,
AC111170.2, AC112907.3, AC113361.1, AC113615.1, AC114401.1, AC114730.1, AC114803.1, AC114814.1, AC114956.1, AC115099.1, AC115989.1, AC116021.1, AC116036.2, AC116351.2, AC116366.1, AC117383.1, AC117386.2, AC117394.2, AC117465.1, AC117500.3, AC117503.1, AC118344.1, AC118553.1, AC118658.1, AC118754.2,
AC118755.1, AC119677.1, AC120024.1, AC120498.9, AC121757.1, AC121764.1, AC122688.2, AC122710.1, AC123768.2, AC123912.1, AC124067.4, AC124276.1, AC124861.1, AC125494.1, AC126118.1, AC126121.2, AC126407.1, AC126763.1, AC126773.6, AC127002.2, AC127024.2, AC127024.4, AC127496.5, AC128687.2, AC128709.3,
AC129492.2, AC130324.1, AC130456.5, AC131009.2, AC131212.1, AC131235.3, AC131391.1, AC132217.1, AC132872.1, AC132872.3, AC133106.1, AC133550.3, AC133919.1, AC134043.2, AC134312.4, AC134312.6, AC134349.1, AC134508.1, AC134682.1, AC134772.1, AC135012.1, AC135012.2, AC135048.3, AC135050.5, AC135279.4,
AC136469.1, AC136475.5, AC136475.7, AC136624.1, AC137590.2, AC137630.3, AC137936.1, AC138028.3, AC138028.6, AC138466.1, AC138811.1, AC138965.2, AC139149.1, AC139530.1, AC139795.2, AC140118.1, AC140725.1, AC145207.2, AC145285.2, AC145285.3, AC145285.6, AC147067.1, AC147067.2, AC148477.4, AC211433.2,
AC211476.2, AC217774.2, AC231533.1, AC233992.3, AC234917.1, AC239868.3, AC242426.2, AC242426.3, AC243547.2, AC243585.2, AC243830.3, AC243965.2, AC244034.2, AC244453.2, AC245014.1, AC245041.2, AC245052.1, AC245060.6, AC245140.2, AC245519.1, AC245884.9, AC254629.1, AC254633.1, ACAA1, ACACA,
ACACB, ACAD10, ACAD11, ACAD8, ACAD9, ACADL, ACADS, ACADSB, ACADVL, ACAP1, ACAP2, ACAP3, ACAT1, ACAT2, ACBD4, ACBD5, ACBD7, ACCS, ACD, ACE, ACE3P, ACER3, ACHE, ACIN1, ACKR2,
ACLY, ACMSD, ACO1, ACO2, ACOT13, ACOT2, ACOT7, ACOT8, ACOT9, ACOX1, ACOX2, ACOX3, ACP1, ACP2, ACP5, ACP7, ACSBG2, ACSF2, ACSF3, ACSL1, ACSL3, ACSL4, ACSL5, ACSL6, ACSM1,
ACSM2B, ACSM3, ACSM4, ACSM5, ACSS2, ACSS3, ACTA2, ACTB, ACTG1, ACTG1P25, ACTL11P, ACTL6A, ACTL6B, ACTL8, ACTMAP, ACTN1, ACTN1-DT, ACTN3, ACTN4, ACTR10, ACTR1A, ACTR1B, ACTR2, ACTR3, ACTR3B,
ACTR3C, ACTR5, ACVR1, ACVR1C, ACVR2A, ACVR2B, ACVRL1, ACY1, ACY3, ACYP1, ACYP2, AD000671.3, ADA, ADAD2, ADAM10, ADAM11, ADAM15, ADAM17, ADAM18, ADAM19, ADAM22, ADAM28, ADAM9, ADAMTS10, ADAMTS13,
ADAMTS14, ADAMTS15, ADAMTS17, ADAMTS19, ADAMTS20, ADAMTS3, ADAMTS4, ADAMTS6, ADAMTS7, ADAMTS9, ADAMTS9-AS1, ADAMTSL4, ADAMTSL5, ADAP1, ADAP2, ADAR, ADARB1, ADAT1, ADAT2, ADAT3, ADCK1, ADCK2, ADCK5, ADCY10, ADCY4,
ADCY6, ADCY7, ADCY9, ADCYAP1R1, ADD1, ADD2, ADD3, ADD3-AS1, ADGB, ADGB-DT, ADGRA2, ADGRA3, ADGRB2, ADGRB3, ADGRD1, ADGRE1, ADGRE2, ADGRE3, ADGRE5, ADGRF1, ADGRF3, ADGRG1, ADGRG2, ADGRG3, ADGRG4,
ADGRG6, ADGRL1, ADGRL1-AS1, ADGRV1, ADH4, ADH5, ADHFE1, ADIG, ADIPOR1, ADIPOR2, ADIRF, ADISSP, ADK, ADM, ADNP, ADNP-AS1, ADNP2, ADO, ADORA1, ADORA2A, ADPGK, ADPRHL1, ADPRM, ADPRS, ADRA1A,
ADRA1B, ADRA1D, ADRA2A, ADRA2B, ADRA2C, ADRB1, ADRM1, ADSS2, ADTRP, AEBP2, AEN, AF001548.2, AF107885.2, AF111167.1, AF111169.2, AF129075.2, AF129408.1, AF213884.3, AFAP1, AFAP1-AS1, AFAP1L2, AFF1, AFF4, AFF4-DT, AFG1L,
AFG2B, AFG3L1P, AFG3L2, AFMID, AFTPH, AGA, AGAP1, AGAP1-IT1, AGAP2, AGAP3, AGBL2, AGBL3, AGBL5, AGBL5-AS1, AGFG1, AGFG2, AGK, AGK-DT, AGL, AGMO, AGO1, AGO2, AGO3, AGPAT1, AGPAT3,
AGPAT5, AGPS, AGPS-DT, AGRN, AGT, AGTPBP1, AGTR1, AGTRAP, AHCTF1, AHCY, AHCYL1, AHCYL2, AHDC1, AHI1, AHI1-DT, AHNAK, AHNAK2, AHRR, AHSA1, AHSA2P, AHSG, AIDA, AIF1, AIF1L, AIFM1,
AIFM2, AIFM3, AIG1, AIM2, AIMP2, AIP, AIRE, AIRIM, AJ003147.1, AJ003147.2, AJ009632.2, AJAP1, AJUBA, AK1, AK2, AK3, AK4, AK5, AK6, AK7, AK8, AK9, AKAIN1, AKAP1, AKAP1-DT,
AKAP10, AKAP11, AKAP13, AKAP17A, AKAP19, AKAP2, AKAP3, AKAP5, AKAP6, AKAP7, AKAP8, AKAP8L, AKIP1, AKIRIN1, AKNA, AKR1A1, AKR1B1, AKR1C1, AKR1C2, AKR1C3, AKR1C7P, AKR1D1, AKR1E2, AKR7A2, AKT1,
AKT1S1, AKT2, AKT3, AKTIP, AL008635.1, AL008718.2, AL009181.1, AL020994.3, AL020996.1, AL020997.2, AL021153.1, AL021878.2, AL022157.1, AL022313.2, AL022313.3, AL022315.1, AL022323.2, AL022323.5, AL022328.1, AL023803.3, AL023806.1, AL031056.1, AL031432.3, AL031665.2, AL031848.2,
AL033504.1, AL033528.2, AL034349.1, AL034374.1, AL034428.1, AL034548.1, AL035427.1, AL035541.1, AL035701.1, AL049541.2, AL049597.2, AL049612.1, AL049747.1, AL049780.2, AL049796.1, AL049833.1, AL050320.1, AL050403.2, AL078581.3, AL078587.1, AL078645.1, AL080251.1, AL080276.2, AL096814.1, AL109811.4,
AL109945.1, AL109976.1, AL110115.2, AL117335.1, AL117348.1, AL117378.2, AL117382.2, AL118505.1, AL118522.1, AL118558.3, AL121578.3, AL121583.1, AL121672.3, AL121761.1, AL121885.1, AL121906.1, AL121970.1, AL121989.1, AL122023.1, AL132801.1, AL132857.1, AL133232.1, AL133342.1, AL133343.1, AL133346.1,
AL133372.2, AL133387.1, AL133467.2, AL133481.1, AL133520.1, AL133551.1, AL135905.1, AL135999.3, AL136115.1, AL136131.3, AL136141.1, AL136295.2, AL136301.1, AL136307.1, AL136309.4, AL136376.1, AL136985.1, AL136985.2, AL137024.1, AL137060.3, AL137127.1, AL137798.1, AL137802.2, AL137856.1, AL138689.1,
AL138762.1, AL138831.2, AL138885.2, AL138895.1, AL138966.2, AL138995.1, AL139035.1, AL139099.2, AL139099.4, AL139124.1, AL139246.5, AL139286.2, AL139288.1, AL139384.2, AL139397.1, AL139412.1, AL139424.1, AL139807.1, AL157371.1, AL157400.3, AL157831.2, AL157871.6, AL158151.3, AL158151.4, AL158152.2,
AL158211.3, AL158835.2, AL160290.1, AL160313.1, AL160396.1, AL160408.3, AL160408.5, AL161638.1, AL161756.1, AL161772.1, AL161785.2, AL161785.3, AL161896.1, AL161937.1, AL162151.1, AL162171.1, AL162274.1, AL162311.3, AL162386.2, AL162591.2, AL162595.2, AL353593.1, AL353597.1, AL353622.2, AL353708.1,
AL353708.3, AL353732.1, AL353747.2, AL353771.1, AL353801.3, AL353803.2, AL354811.1, AL354813.1, AL354824.1, AL354861.2, AL354861.3, AL354919.1, AL354919.2, AL355001.2, AL355075.4, AL355102.3, AL355112.1, AL355297.2, AL355303.1, AL355312.2, AL355482.1, AL355607.1, AL355803.1, AL355870.1, AL355994.3,
AL356309.2, AL356414.1, AL356441.1, AL356859.1, AL357033.1, AL357127.1, AL357140.2, AL357936.1, AL358115.1, AL358393.1, AL358472.4, AL358473.1, AL358933.1, AL359182.1, AL359397.1, AL359636.1, AL359710.1, AL359878.1, AL359962.1, AL360012.1, AL360181.1, AL360182.2, AL360268.1, AL365181.3, AL365295.1,
AL365356.3, AL365356.4, AL365436.2, AL390066.1, AL390760.1, AL390816.2, AL391335.1, AL391422.2, AL392046.1, AL392086.1, AL392172.1, AL445193.2, AL445490.1, AL445645.1, AL449266.1, AL450267.1, AL450344.3, AL450468.2, AL450992.1, AL451007.2, AL451137.2, AL512274.1, AL512288.1, AL512306.3, AL512380.2,
AL512408.1, AL512444.1, AL512598.1, AL512604.3, AL512625.2, AL513165.1, AL513314.1, AL513320.1, AL583722.1, AL583722.3, AL583852.1, AL590068.1, AL590133.1, AL590440.1, AL590609.3, AL590705.1, AL590787.1, AL591212.1, AL591222.1, AL592166.1, AL592295.4, AL592402.1, AL592494.2, AL596094.1, AL606970.1,
AL627171.1, AL645608.2, AL645608.7, AL645939.4, AL662791.1, AL662797.1, AL662844.3, AL662884.1, AL663074.1, AL691403.2, AL691482.3, AL731537.2, AL731577.2, AL732314.6, AL807740.1, AL807752.2, AL807752.5, AL928921.1, ALAD, ALAS1, ALCAM, ALDH16A1, ALDH18A1, ALDH1A1, ALDH1A2,
ALDH1A3, ALDH1B1, ALDH1L1, ALDH1L2, ALDH2, ALDH3A1, ALDH3A2, ALDH3B1, ALDH3B2, ALDH4A1, ALDH6A1, ALDH7A1, ALDH9A1, ALDOA, ALDOB, ALDOC, ALG1, ALG10B, ALG11, ALG12, ALG2, ALG3, ALG5, ALG6, ALG8,
ALK, ALKAL2, ALKBH1, ALKBH2, ALKBH3, ALKBH4, ALKBH5, ALKBH6, ALKBH7, ALLC, ALMS1, ALOX12P2, ALOX15, ALOX5, ALOXE3, ALPK1, ALPK2, ALPL, ALS2, ALS2CL, ALYREF, AMBP, AMBRA1, AMD1, AMDHD1,
AMDHD2, AMER1, AMFR, AMIGO2, AMIGO3, AMMECR1L, AMN, AMN1, AMN1-AS1, AMOT, AMOTL1, AMOTL2, AMPD2, AMPD3, AMPH, AMT, AMZ1, AMZ2, AMZ2P1, ANAPC1, ANAPC10, ANAPC11, ANAPC13, ANAPC15, ANAPC16,
ANAPC2, ANAPC4, ANAPC5, ANAPC7, ANG, ANGEL1, ANGEL2, ANGPT1, ANGPTL4, ANGPTL6, ANGPTL8, ANK1, ANK2, ANK3, ANKEF1, ANKFN1, ANKFY1, ANKH, ANKHD1, ANKHD1-DT, ANKHD1-EIF4EBP3, ANKIB1, ANKLE2, ANKMY1, ANKMY2,
ANKRA2, ANKRD1, ANKRD11, ANKRD11-AS2, ANKRD12, ANKRD13A, ANKRD13B, ANKRD13C, ANKRD13C-DT, ANKRD13D, ANKRD16, ANKRD17, ANKRD17-DT, ANKRD18B, ANKRD19P, ANKRD2, ANKRD20A8P, ANKRD23, ANKRD24, ANKRD26, ANKRD27, ANKRD28, ANKRD29, ANKRD31, ANKRD34A,
ANKRD34C-AS1, ANKRD35, ANKRD36, ANKRD36B, ANKRD36C, ANKRD37, ANKRD39, ANKRD40, ANKRD42, ANKRD42-DT, ANKRD46, ANKRD49, ANKRD50, ANKRD52, ANKRD53, ANKRD54, ANKRD6, ANKRD62, ANKRD63, ANKRD9, ANKS3, ANKS6, ANKZF1, ANLN, ANO1,
ANO10, ANO2, ANO3, ANO6, ANO7, ANO8, ANO9, ANOS1, ANP32A, ANP32B, ANP32D, ANP32E, ANPEP, ANTKMT, ANTXR1, ANTXR2, ANXA11, ANXA2, ANXA2R, ANXA2R-AS1, ANXA3, ANXA4, ANXA5, ANXA6, ANXA7,
AOC1, AOC2, AOC4P, AOPEP, AOX1, AP000265.1, AP000350.5, AP000424.2, AP000547.3, AP000640.1, AP000692.2, AP000757.2, AP000769.2, AP000781.1, AP000842.1, AP000879.2, AP000894.4, AP000936.1, AP000944.1, AP001025.1, AP001062.2, AP001107.3, AP001107.5, AP001160.2, AP001160.3,
AP001178.1, AP001189.4, AP001189.5, AP001267.1, AP001267.2, AP001269.4, AP001330.1, AP001412.1, AP001432.1, AP001437.1, AP001453.1, AP001453.2, AP001469.3, AP001619.1, AP001652.1, AP001893.3, AP001972.2, AP001972.4, AP002478.2, AP002761.2, AP002770.1, AP002815.1, AP002893.1, AP003027.1, AP003031.1,
AP003068.1, AP003086.1, AP003119.1, AP003119.3, AP003392.4, AP003419.2, AP003500.1, AP003774.1, AP005131.1, AP005203.1, AP005262.2, AP005328.1, AP005329.3, AP005432.2, AP006545.1, AP006547.1, AP006621.1, AP006623.1, AP1AR, AP1B1P1, AP1G1, AP1G2, AP1M1, AP1M2, AP1S1,
AP1S2, AP1S3, AP2A1, AP2A2, AP2B1, AP2S1, AP3B1, AP3B2, AP3D1, AP3M1, AP3M2, AP3S1, AP3S2, AP4B1, AP4E1, AP4M1, AP4S1, AP5B1, AP5S1, AP5Z1, APAF1, APBA2, APBA3, APBB1, APBB2,
APBB3, APC, APC2, APEH, APEX1, APEX2, APH1A, APH1B, APIP, APLF, APLP1, APLP2, APMAP, APOA1, APOA2, APOA4, APOBEC3B, APOBEC3C, APOBEC3D, APOC2, APOC3, APOE, APOH, APOL2, APOLD1,
APOLTP, APOM, APOO, APOOL, APP, APP-DT, APPL1, APPL2, APRG1, APRT, APTR, APTX, AQP1, AQP10, AQP2, AQP6, AQP7, AQP8, ARAF, ARAP1, ARAP3, ARB2A, ARC, ARCN1, AREG,
ARF1, ARF3, ARF4, ARF5, ARFGAP1, ARFGAP2, ARFGAP3, ARFGEF1, ARFGEF1-DT, ARFGEF2, ARFIP1, ARFRP1, ARG2, ARHGAP1, ARHGAP11B-DT, ARHGAP12, ARHGAP15, ARHGAP18, ARHGAP19, ARHGAP19-SLIT1, ARHGAP21, ARHGAP22, ARHGAP23, ARHGAP24, ARHGAP25,
ARHGAP26, ARHGAP27, ARHGAP28, ARHGAP29, ARHGAP29-AS1, ARHGAP31, ARHGAP32, ARHGAP33, ARHGAP4, ARHGAP40, ARHGAP42, ARHGAP45, ARHGAP5, ARHGAP8, ARHGDIA, ARHGDIG, ARHGEF1, ARHGEF10, ARHGEF10L, ARHGEF11, ARHGEF12, ARHGEF15, ARHGEF16, ARHGEF17, ARHGEF18,
ARHGEF19, ARHGEF19-AS1, ARHGEF2, ARHGEF2-AS2, ARHGEF25, ARHGEF26-AS1, ARHGEF28, ARHGEF3, ARHGEF33, ARHGEF37, ARHGEF39, ARHGEF40, ARHGEF6, ARHGEF7, ARHGEF9, ARID1A, ARID1B, ARID2, ARID3A, ARID3B, ARID4A, ARID4B, ARID5A, ARID5B, ARIH1,
ARIH2, ARIH2OS, ARL10, ARL11, ARL13B, ARL15, ARL16, ARL17B, ARL2, ARL2-SNX15, ARL2BP, ARL2BPP10, ARL3, ARL4A, ARL4C, ARL4D, ARL5A, ARL5B, ARL5C, ARL6IP1, ARL6IP4, ARL6IP5, ARL6IP6, ARL8B, ARLN,
ARMC1, ARMC10, ARMC12, ARMC2, ARMC5, ARMC6, ARMC7, ARMC8, ARMC9, ARMCX3, ARMCX4, ARMH1, ARMH3, ARMH4, ARNT, ARNT2, ARNT2-DT, ARPC1A, ARPC1B, ARPC2, ARPC4, ARPC4-TTLL3, ARPC5, ARPC5L, ARPIN,
ARPIN-AP3S2, ARPP19, ARRB1, ARRB2, ARRDC1, ARRDC2, ARRDC3, ARRDC4, ARSA, ARSB, ARSD, ARSD-AS1, ARSF, ARSG, ARSI, ARSK, ART4, ART5, ARTN, ARV1, ARVCF, ARX, ASAH1, ASAH2, ASAP2,
ASAP3, ASB1, ASB12, ASB13, ASB16, ASB2, ASB6, ASB7, ASB9, ASCC1, ASCC2, ASF1A, ASF1B, ASGR1, ASH1L, ASH2L, ASIC1, ASL, ASNS, ASNSD1, ASPDH, ASPH, ASPHD1, ASPHD2, ASPM,
ASPNAT, ASPSCR1, ASS1, ASS1P7, ASTILCS, ASTL, ASTN2, ASXL1, ASXL2, ASXL3, ATAD1, ATAD2, ATAD2B, ATAD3A, ATAD3B, ATAD5, ATAT1, ATCAY, ATE1, ATF1, ATF2, ATF3, ATF4, ATF5, ATF6,
ATF6-DT, ATF6B, ATF7, ATF7-NPFF, ATF7IP, ATF7IP2, ATG10, ATG101, ATG12, ATG13, ATG14, ATG16L1, ATG16L2, ATG2A, ATG3, ATG4A, ATG4B, ATG4C, ATG4D, ATG9A, ATG9B, ATIC, ATL1, ATL2, ATL3,
ATM, ATMIN, ATN1, ATOH1, ATOH8, ATOSA, ATOSB, ATOX1, ATP10D, ATP11A, ATP13A1, ATP13A2, ATP13A3, ATP13A4, ATP1A1, ATP1A1-AS1, ATP1A3, ATP1B1, ATP1B2, ATP1B3, ATP23, ATP2A1, ATP2A1-AS1, ATP2A2, ATP2A3,
ATP2B1, ATP2B1-AS1, ATP2B4, ATP2C1, ATP2C2, ATP2C2-AS1, ATP4A, ATP5F1A, ATP5F1B, ATP5F1C, ATP5F1D, ATP5F1E, ATP5IF1, ATP5MC1, ATP5MC2, ATP5MC3, ATP5ME, ATP5MFP1, ATP5MG, ATP5MJ, ATP5MK, ATP5PB, ATP5PD, ATP6AP1, ATP6AP1-DT,
ATP6AP2, ATP6V0A1, ATP6V0A2, ATP6V0A4, ATP6V0C, ATP6V0CP3, ATP6V0D1, ATP6V0D1-DT, ATP6V0E1, ATP6V0E2, ATP6V0E2-AS1, ATP6V1A, ATP6V1B1, ATP6V1B1-AS1, ATP6V1B2, ATP6V1C1, ATP6V1C2, ATP6V1D, ATP6V1E1, ATP6V1G1, ATP6V1G2, ATP6V1G2-DDX39B, ATP6V1H, ATP7A, ATP7B,
ATP8A1, ATP8B1, ATP8B1-AS1, ATP8B3, ATP9B, ATPAF1, ATPAF2, ATPSCKMT, ATR, ATRAID, ATRN, ATRX, ATXN10, ATXN2L, ATXN3, ATXN7, ATXN7L1, ATXN7L2, ATXN7L3, ATXN7L3B, AUNIP, AUP1, AURKA, AURKAIP1, AURKB,
AUTS2, AVPI1, AXIN1, AXIN2, AXL, AZI2, AZIN1, AZIN2, B2M, B3GALNT2, B3GALT1-AS1, B3GALT4, B3GALT6, B3GALT9, B3GAT3, B3GLCT, B3GNT2, B3GNT3, B3GNT4, B3GNT5, B3GNT7, B4GALNT1, B4GALNT2, B4GALNT4, B4GALT1,
B4GALT1-AS1, B4GALT2, B4GALT3, B4GALT4, B4GALT5, B4GALT6, B4GALT7, B4GAT1, B4GAT1-DT, B9D1, B9D2, BAAT, BABAM1, BACC1, BACE1, BACH2, BAD, BAG1, BAG2, BAG3, BAG4, BAG5, BAG6, BAHCC1, BAHD1,
BAIAP2, BAIAP2-DT, BAIAP2L1, BAIAP2L2, BAIAP3, BAK1, BAMBI, BANF1, BANP, BAP1, BARD1, BARHL1, BARHL2, BATF2, BATF3, BAX, BAZ1A, BAZ1A-AS1, BAZ1B, BAZ2A, BBC3, BBIP1, BBLN, BBOF1, BBOX1,
BBOX1-AS1, BBS1, BBS10, BBS12, BBS2, BBS5, BBS7, BBS7-DT, BBS9, BBX, BCAM, BCAN-AS2, BCAP29, BCAP31, BCAR1, BCAR3, BCAR4, BCAS1, BCAS2, BCAS3, BCAS4, BCAT1, BCAT2, BCCIP, BCDIN3D-AS1,
BCKDHA, BCKDHB, BCKDK, BCL10, BCL11A, BCL11B, BCL2, BCL2L1, BCL2L11, BCL2L12, BCL2L13, BCL2L14, BCL2L2, BCL2L2-PABPN1, BCL3, BCL6, BCL6B, BCL7A, BCL7B, BCL7C, BCL9, BCL9L, BCLAF1, BCO2, BCOR,
BCORL1, BCR, BCRP2, BCRP8, BCS1L, BCYRN1, BDH1, BDH2, BDNF-AS, BEAN1, BEAN1-AS1, BECN1, BEGAIN, BEND3, BEND4, BEND6, BEST1, BET1, BET1L, BFAR, BFSP1, BFSP2, BHLHE23, BHLHE40, BHLHE40-AS1,
BHLHE41, BHMT2, BICD1, BICD2, BICDL1, BICDL2, BICRA, BICRA-AS2, BICRAL, BIK, BIN1, BIRC2, BIRC3, BIRC5, BIRC6, BISPR, BIVM, BKGD, BLCAP, BLM, BLMH, BLOC1S1, BLOC1S3, BLOC1S4, BLOC1S5,
BLOC1S5-TXNDC5, BLOC1S6, BLTP2, BLTP3A, BLTP3B, BLTP3B-DT, BLVRA, BLVRB, BLZF1, BMAL1, BMERB1, BMF, BMI1, BMP1, BMP2K, BMP2K-DT, BMP2KL, BMP6, BMP7, BMP8A, BMP8B, BMPER, BMPR1A, BMPR1B, BMPR2,
BMS1, BMS1P1, BMS1P4, BMS1P4-AGAP5, BNIP1, BNIP2, BNIP3, BNIP3L, BNIPL, BOC, BOD1, BOD1L1, BOK, BOLA3, BOLA3-DT, BOP1, BORA, BORCS5, BORCS7, BORCS8, BPESC1, BPGM, BPHL, BPI, BPIFA4P,
BPIFB1, BPIFB3, BPIFB4, BPIFB5P, BPNT1, BPNT2, BPTF, BRAF, BRAP, BRAT1, BRCA1, BRD1, BRD10, BRD2, BRD3, BRD3OS, BRD4, BRD7, BRD8, BRD9, BRF1, BRF2, BRI3, BRI3BP, BRINP2,
BRIP1, BRIX1, BRK1, BRME1, BRMS1, BRMS1L, BROX, BRPF1, BRPF3, BRSK1, BRSK2, BRWD1, BRWD3, BSCL2, BSDC1, BSG, BSN, BSN-DT, BSND, BSPRY, BST1, BST2, BSX, BTAF1, BTBD1,
BTBD10, BTBD2, BTBD3, BTBD6, BTBD7, BTBD9, BTD, BTF3, BTG1, BTG2, BTG2-DT, BTG3, BTK, BTN2A1, BTN2A2, BTN2A3P, BTN3A1, BTN3A2, BTN3A3, BTNL12P, BTNL8, BTNL9, BTRC, BUB1, BUB3,
BUD13, BUD13-DT, BUD23, BUD31, BX284668.6, BX323046.1, BX546450.1, BZW1, BZW1-AS1, BZW2, C10orf143, C10orf88, C10orf88B, C10orf95-AS1, C11orf24, C11orf52, C11orf65, C11orf68, C11orf71, C11orf98, C12orf43, C12orf56, C12orf57, C12orf60, C12orf75,
C12orf76, C14orf119, C14orf132, C14orf39, C14orf93, C15orf61, C16orf46, C16orf86, C16orf95, C16orf95-DT, C17orf100, C17orf113, C17orf114, C17orf58, C17orf67, C17orf75, C18orf32, C19orf12, C19orf25, C19orf38, C19orf44, C19orf47, C19orf48P, C19orf53, C19orf73,
C19orf81, C19orf84, C1D, C1GALT1, C1GALT1C1, C1GALT1C1L, C1orf105, C1orf116, C1orf122, C1orf159, C1orf167, C1orf167-AS1, C1orf174, C1orf198, C1orf216, C1orf220, C1orf35, C1orf50, C1orf52, C1orf53, C1orf56, C1orf74, C1QBP, C1QL1, C1QL4,
C1QTNF1, C1QTNF12, C1QTNF6, C1QTNF8, C1RL, C1RL-AS1, C2, C2-AS1, C20orf144, C20orf203, C20orf96, C21orf58, C21orf91, C22orf23, C22orf39, C22orf46P, C2CD2, C2CD2L, C2CD3, C2CD4A, C2CD4C, C2CD5, C2orf15, C2orf42, C2orf68,
C2orf69, C2orf72, C2orf76, C2orf92, C3, C3AR1, C3orf18, C3orf38, C3orf52, C4BPB, C4orf33, C4orf36, C4orf46, C5, C5AR1, C5AR2, C5orf15, C5orf22, C5orf24, C5orf34, C5orf63, C6orf118, C6orf120, C6orf132, C6orf136,
C6orf47, C6orf52, C6orf62, C6orf89, C7orf25, C7orf57, C8A, C8B, C8G, C8orf17, C8orf33, C8orf58, C8orf76, C8orf82, C8orf88, C9, C9orf152, C9orf40, C9orf43, C9orf50, C9orf78, C9orf85, CA13, CA5A, CA5BP1,
CA7, CA8, CA9, CAAP1, CAB39, CAB39L, CABCOCO1, CABIN1, CABLES1, CABLES2, CABP1, CABYR, CACFD1, CACHD1, CACNA1A, CACNA1B, CACNA1G, CACNA1H, CACNA1I, CACNA2D2, CACNA2D4, CACNB1, CACNB3, CACNB4, CACNG2,
CACNG5, CACNG6, CACNG7, CACTIN, CACUL1, CACYBP, CAD, CADM1, CADM2, CADPS2, CAGE1, CALB1, CALB2, CALCA, CALCB, CALCOCO1, CALD1, CALHM5, CALM1, CALM1P1, CALM2, CALM3, CALML4, CALML5, CALML6,
CALN1, CALR, CALR3, CALU, CAMK1, CAMK2B, CAMK2D, CAMK2G, CAMK2N2, CAMKK1, CAMKK2, CAMKMT, CAMKV, CAMLG, CAMTA1, CAMTA2, CAND1, CAND2, CANT1, CANX, CAP1, CAP2, CAPG, CAPN1, CAPN1-AS1,
CAPN10, CAPN10-DT, CAPN11, CAPN12, CAPN14, CAPN15, CAPN2, CAPN5, CAPN7, CAPN8, CAPNS1, CAPRIN1, CAPRIN2, CAPS, CAPS2, CAPZA1, CAPZA2, CAPZB, CARD10, CARD11, CARD14, CARD19, CARD6, CARD8, CARF,
CARHSP1, CARHSP1-DT, CARM1, CARMIL1, CARMIL2, CARMIL2P1, CARMIL3, CARNMT1, CARNS1, CARS1, CARS2, CASC11, CASC2, CASC3, CASC8, CASK, CASKIN2, CASP10, CASP14, CASP2, CASP4, CASP6, CASP7, CASP8, CASP8AP2,
CASP9, CAST, CASTOR1, CASTOR2, CASTOR3P, CASZ1, CAT, CATIP, CATIP-AS1, CATSPER1, CATSPER2P1, CATSPERD, CATSPERG, CAVIN2, CBFA2T2, CBFA2T3, CBL, CBLB, CBLL1, CBLN1, CBLN2, CBLN3, CBR1, CBR3-AS1, CBX1,
CBX2, CBX3, CBX3P2, CBX4, CBX5, CBX6, CBX7, CBX8, CBY3, CC2D1A, CC2D1B, CC2D2A, CCAR1, CCAR2, CCBE1, CCDC102A, CCDC106, CCDC107, CCDC110, CCDC112, CCDC116, CCDC117, CCDC12, CCDC120, CCDC121,
CCDC125, CCDC13, CCDC13-AS2, CCDC134, CCDC136, CCDC137, CCDC138, CCDC14, CCDC142, CCDC144CP, CCDC144NL, CCDC146, CCDC148, CCDC149, CCDC15, CCDC150, CCDC157, CCDC159, CCDC162P, CCDC163, CCDC167, CCDC170, CCDC171, CCDC175, CCDC18,
CCDC180, CCDC183, CCDC186, CCDC188, CCDC191, CCDC192, CCDC194, CCDC22, CCDC24, CCDC25, CCDC28A, CCDC28A-AS1, CCDC28B, CCDC3, CCDC30, CCDC32, CCDC33, CCDC33-AS1, CCDC34, CCDC38, CCDC39-AS1, CCDC40, CCDC42, CCDC47, CCDC51,
CCDC57, CCDC59, CCDC6, CCDC61, CCDC62, CCDC63, CCDC66, CCDC69, CCDC7, CCDC71, CCDC71L, CCDC74A, CCDC74BP1, CCDC77, CCDC78, CCDC8, CCDC81, CCDC82, CCDC83, CCDC85A, CCDC85C, CCDC86, CCDC86P2, CCDC87, CCDC88A,
CCDC88B, CCDC88C, CCDC89, CCDC9, CCDC91, CCDC92, CCDC92B, CCDC97, CCDC9B, CCER1, CCHCR1, CCIN, CCK, CCL18, CCL2, CCL22, CCL24, CCL26, CCL27, CCM2, CCM2L, CCN1, CCN5, CCNA2, CCNB1,
CCNB1IP1, CCNB2, CCNB3, CCNC, CCND1, CCND2, CCND3, CCNDBP1, CCNE1, CCNE2, CCNF, CCNG1, CCNG2, CCNH, CCNI, CCNI2, CCNJ, CCNK, CCNL1, CCNL2, CCNO, CCNO-DT, CCNP, CCNQ, CCNT1
